N-sulfoglucosamine sulfohydrolase activity
Mus musculus, Gene Ontology annotations

Catalysis of the reaction: N-sulfo-D-glucosamine + H2O = D-glucosamine + sulfate.

Identifier: GO:0016250
Synonyms: N-sulphoglucosamine sulphohydrolase activity
Parent terms: is a hydrolase activity, acting on sulfur-nitrogen bonds
Aspect: molecular function
Evidence codes: IMP mutant phenotype; ISO sequence orthology

Genes annotated directly (1):
- Sgsh (N-sulfoglucosamine sulfohydrolase (sulfamidase)): enables, IMP PMID:11181566; ISO
